NRXN3 (Homo sapiens): relations recorded in MSigDB transcription factor motif sets

NRXN3 has its expression controlled by AR; BPTF; CDC5L; CEBPA; CRX; CUX1; ELF2; ETS2; FOXA1; FOXD3; FOXJ1; GATA1; GFI1; HNF1A; HSF1; IRF1; JUN; MECOM; MEF2A; MYB; MYOD1; NHLH1; NR1H4; POU2F1; POU3F1.
NRXN3 has its expression controlled by POU3F2; RUNX1; SMAD3; SRF; STAT5A; STAT5B; TCF3; TFCP2; TP53; ZEB1.